GO term: formin-nucleated actin cable
Species: Schizosaccharomyces pombe
Database: Gene Ontology annotations
Description: An actin filament bundle that consists of short filaments organized into bundles of uniform polarity, and is nucleated by formins. In fungal cells, myosin motors transport cargo along actin cables toward sites of polarized cell growth; actin cables may play a similar role in pollen tube growth.
Identifier: GO:0070648
Parent terms: is a parallel actin filament bundle
Aspect: cellular component
Evidence codes: IDA direct assay

Genes annotated directly (3):
- cdc8 (tropomyosin): is active in, IDA (existence overlaps mitotic interphase) PMID:17452625
- myo51 (myosin type V): is active in, IDA PMID:23051734; IDA PMID:24798735
- rng8 (protein Rng8): is active in, IDA PMID:24798735

Shown not to apply (1):
- fim1 (fimbrin): is active in, IDA PMID:11694585
